microRNA set: phosphatidylethanolamine binding (GO:0008429)
Species: Mus musculus
Database: miEAA, GO Annotations indirect mature

microRNAs (68):
- mmu-miR-509-5p
- mmu-miR-124-3p
- mmu-miR-30b-5p
- mmu-miR-30c-5p
- mmu-miR-221-3p
- mmu-miR-204-5p
- mmu-miR-5127
- mmu-miR-3064-3p
- mmu-miR-5101
- mmu-miR-17-5p
- mmu-miR-742-3p
- mmu-miR-5125
- mmu-miR-340-5p
- mmu-miR-1928
- mmu-miR-9-5p
- mmu-miR-546
- mmu-miR-3085-3p
- mmu-miR-34a-5p
- mmu-miR-30a-5p
- mmu-miR-1931
- mmu-miR-295-3p
- mmu-miR-301b-3p
- mmu-miR-3110-5p
- mmu-miR-880-3p
- mmu-miR-30e-5p
- mmu-miR-223-3p
- mmu-miR-3106-5p
- mmu-miR-137-3p
- mmu-miR-149-5p
- mmu-miR-693-5p
- mmu-miR-24-3p
- mmu-miR-302a-3p
- mmu-miR-713
- mmu-miR-203-3p
- mmu-miR-324-3p
- mmu-miR-181a-5p
- mmu-miR-15a-5p
- mmu-miR-343
- mmu-miR-1194
- mmu-miR-3065-5p
- mmu-miR-294-3p
- mmu-miR-758-3p
- mmu-miR-103-3p
- mmu-miR-3473c
- mmu-miR-1896
- mmu-miR-291b-5p
- mmu-miR-384-5p
- mmu-miR-129-2-3p
- mmu-miR-302b-3p
- mmu-miR-3064-5p
- mmu-miR-1903
- mmu-miR-3087-3p
- mmu-miR-105
- mmu-miR-302d-3p
- mmu-miR-376c-3p
- mmu-miR-128-3p
- mmu-miR-291a-5p
- mmu-miR-34b-5p
- mmu-miR-129-1-3p
- mmu-miR-150-5p
- mmu-miR-3471
- mmu-miR-222-3p
- mmu-miR-541-5p
- mmu-miR-653-5p
- mmu-miR-291a-3p
- mmu-miR-211-5p
- mmu-miR-3470b
- mmu-miR-30d-5p
